# hypomyelination-cerebellar atrophy-hypoplasia of the corpus callosum syndrome

Organism: Homo sapiens
Source: GenCC gene-disease validity submissions

Genes (1):
- POLR3A (RNA polymerase III subunit A): supportive (autosomal recessive, Orphanet) PMID:22036171

Identifier: MONDO:0018655
